Phenotype: enlarged nucleus during nitrogen starvation
Species: Schizosaccharomyces pombe
Database: PomBase single-locus phenotype annotations
Description: A physical cellular phenotype in which the nucleus is larger than normal when the cell is subject to nitrogen starvation.
Identifier: FYPO:0000999
Synonyms: enlarged nuclei during nitrogen starvation; enlarged nucleus during nitrogen depletion; enlarged nucleus during nitrogen deprivation
Parent terms: is a enlarged nucleus

Genes whose perturbation gives this phenotype (2):
- sty1 (mitogen-activated protein kinase Sty1): sty1-989 (partial_amino_acid_deletion, Not assayed or wild type, microscopy) PMID:19366728; sty1-989 (partial_amino_acid_deletion, Not assayed or wild type, microscopy) PMID:22084378
- wis1 (mitogen-activated protein kinase kinase Wis1): wis1-982 (amino_acid_mutation, Not assayed or wild type, microscopy) PMID:19366728; wis1-982 (amino_acid_mutation, Not assayed or wild type, microscopy) PMID:22084378; wis1-558 (amino_acid_mutation, Not assayed or wild type, microscopy) PMID:19366728; 1 more
